Gene set: nitroaspirin
Species: Homo sapiens
Database: Harmonizome dataset CTD Gene-Chemical Interactions
Link: http://ctdbase.org/detail.go?type=chem&acc=C102148
Set type: chemical
Association: gene-chemical associations by manual literature curation
Measurement: association by literature curation

Genes (16):
- AKT1 (AKT serine/threonine kinase 1)
- ATF2 (activating transcription factor 2)
- CASP3 (caspase 3)
- CTNNB1 (catenin beta 1)
- F3 (coagulation factor III, tissue factor)
- IL1B (interleukin 1 beta)
- JUN (Jun proto-oncogene, AP-1 transcription factor subunit)
- MAPK1 (mitogen-activated protein kinase 1)
- MAPK3 (mitogen-activated protein kinase 3)
- MPO (myeloperoxidase)
- NOS2 (nitric oxide synthase 2)
- NQO1 (NAD(P)H quinone dehydrogenase 1)
- PON1 (paraoxonase 1)
- PTGS2 (prostaglandin-endoperoxide synthase 2)
- TCF4 (transcription factor 4)
- TNF (tumor necrosis factor)
